abnormal cervical axis morphology
Mus musculus, Mouse Genome Informatics, Mammalian Phenotype annotations of single-gene genotypes

any structural anomaly of the second cervical vertebra (C2) which forms the pivot upon which the first cervical (atlas, C1) vertebra rotates

Identifier: MP:0004608
Synonyms: abnormal C2 vertebra morphology; abnormal epistropheus morphology
Parent terms: is a abnormal cervical vertebrae morphology
Child terms with annotated genes: abnormal odontoid process morphology (18); absent cervical axis (1); split cervical axis (4); fusion of axis and occipital bones (1)

Genes whose perturbation gives this phenotype (25):
- Fgfr1 (fibroblast growth factor receptor 1): Fgfr1<tm2Jrt>/Fgfr1<tm2Jrt> PMID:9694798; Fgfr1<tm4Jrt>/Fgfr1<tm4Jrt> PMID:9694798
- Hoxd4 (homeobox D4): Hoxd4<tm1Bhr>/Hoxd4<tm1Bhr> PMID:7750651; Hoxd4<tm1Bhr>/Hoxd4<+> PMID:7750651
- Col10a1 (collagen, type X, alpha 1): Col10a1<tm1Bhr>/Col10a1<tm1Bhr> PMID:7842010
- Mllt3 (myeloid/lymphoid or mixed-lineage leukemia; translocated to, 3): Mllt3<tm1Thr>/Mllt3<tm1Thr> PMID:12242306
- Fstl1 (follistatin-like 1): Fstl1<tm1.2Mvdh>/Fstl1<tm1.2Mvdh> PMID:21826198
- Tbx1 (T-box 1): Tbx1<tm1(Fgf8)Vite>/Tbx1<+> PMID:16696966; Tbx1<tm1.1Dsr>/Tbx1<tm1.1Dsr> PMID:25209980
- Ring1 (ring finger protein 1): Ring1<tm1Mvi>/Ring1<tm1Mvi> PMID:11060235; Ring1<tm1Mvi>/Ring1<+> PMID:11060235
- Hoxb (homeobox B cluster): Hoxb<tm1Brd>/Hoxb<tm1Brd> PMID:10885747
- rh (rachiterata): rh/rh PMID:4837306
- Hoxd3 (homeobox D3): Hoxd3<tm1Mrc>/Hoxd3<tm1Mrc> PMID:7910549
- Hoxb4 (homeobox B4): Hoxb4<tm1Bay>/Hoxb4<tm1Bay> PMID:8097432; Hoxb4<tm2Bay>/Hoxb4<tm2Bay> PMID:8097432
- Rara (retinoic acid receptor, alpha): Rara<tm1Ipc>/Rara<tm1Ipc> PMID:7607067
- kkt (kyphoscoliosis kinked tail): kkt/kkt PMID:10656775
- Rarg (retinoic acid receptor, gamma): Rarg<tm1Ipc>/Rarg<tm1Ipc> PMID:7607067
- Tenm4 (teneurin transmembrane protein 4): Tenm4<l7Rn3-3R>/Tenm4<l7Rn3-6R> PMID:15489520
- Pax1 (paired box 1): Pax1<tm1Neu>/Pax1<tm1Neu> PMID:9671740
- Tbx15 (T-box 15): Tbx15<tm1Akis>/Tbx15<tm1Akis> PMID:15652702
- Nkx3-2 (NK3 homeobox 2): Nkx3-2<tm1Tno>/Nkx3-2<tm1Tno> PMID:10886375
- Kmt2a (lysine (K)-specific methyltransferase 2A): Kmt2a<tm1Vss>/Kmt2a<+> PMID:11536426; Kmt2a<tm1Djab>/Kmt2a<tm1Djab> PMID:16618927
- Ski (ski proto-oncogene): Ski<tm1Cco>/Ski<tm1Cco> PMID:9284043
- Pkdcc (protein kinase domain containing, cytoplasmic): Pkdcc<tm1Hssk>/Pkdcc<tm1Hssk> PMID:19097194
- Tasp1 (taspase, threonine aspartase 1): Tasp1<tm1.1Jjdh>/Tasp1<tm1.1Jjdh> PMID:16951254
- Psip1 (PC4 and SFRS1 interacting protein 1): Psip1<Gt(betageo)1Hgs>/Psip1<Gt(betageo)1Hgs> PMID:16980622
- Wnt3a (WNT family member 3A): Wnt3a<tm1Amc>/Wnt3a<tm1Amc> PMID:11335109
- Mbtd1 (mbt domain containing 1): Mbtd1<tm1Homy>/Mbtd1<tm1Homy> PMID:21252303

Further genes annotated to more specific terms (12):
Shh Rai1 Sh3pxd2a Pcgf2 Hyal2 Hoxd1 T Cdk10 Mtf2 Hoxb3 Phc2 Rarb
